# quaternary ammonium group binding (GO:0050997)

Organism: Mus musculus
Source: miEAA, GO Annotations indirect mature

microRNAs (7):
mmu-miR-876-3p, mmu-miR-7b-5p, mmu-miR-1958, mmu-miR-324-3p, mmu-miR-3067-5p, mmu-miR-140-5p, mmu-miR-155-5p
